Organism: Homo sapiens
Source: ChEA3, ARCHS4 co-expression library
Content: the 300 genes whose expression follows the factor's most closely across public RNA-seq samples

Co-expressed genes (300):
SRP9 HELLS NUCB1 PCGF6 TLE5 DLGAP5 SMC3 OTX2 NLRP9 MINK1 ZNF738 TPRXL ANXA11 ESCO2 CBX5 SDF4 WEE2 GDF9 PHF6 HDAC2 S100PBP NLRP13 ZNF840P TEX15 NLRP4
MAD2L1 CHEK1 MRPL42 TUBB8B ACTL8 CCDC138 TUBB8P7 GEMIN5 SUV39H2 ACCSL TMSB15A NR6A1 SKP2 RAB1B EIF4E RAB5C OOEP MTF2 DCUN1D1 TRIM77 WNK3 ZNF215 CHMP4B TLN1 DNAJC5
LRP10 TMEM259 RBM46 ZBTB7B REC114 GNB2 KPNA7 SUMO2 EBLN1 CSE1L ACADVL OOSP2 MORF4L1 MMS22L ATXN7L3 PPP1R9B NAE1 SRSF3 DNAJB2 BTG4 PROSER1 EHBP1L1 BRCA2 PTBP2 GNAI2
PPP1R12C OGFR MGAT4B ADAD1 ENAH HPF1 ISY1-RAB43 ABHD17A BUB1B NFE2L1 GRINA FZD3 ESRRA MOGS DNM2 UPF1 CAPNS1 CAPN1 TCERG1 CIC FAM117B PNPLA6 NUP35 SUN2 WDR1
SINHCAF TTK TMBIM1 TAGLN2 LAMP1 RO60 ICE2 TKTL1 CXADR TRIM59 TUBB7P SH3BP5L DCAF13 OAZ1 CFAP58 SASS6 MGAT1 RXRA N4BP2 PLEKHM2 NELFB HNRNPA1P8 HNRNPA1 SP4 MAP7D1
STAT6 SKA1 LASP1 ZP2 SGO2 CUL5 H1-1 BCL2L10 MYH9 DNMT1 ANXA6 CENPB ANAPC2 ZNF286A TMED9 PRKACA LDHB P4HB PPP6R1 NREP KIF20B APH1A CDC7 TUBB8P10 INPPL1
MVP RBBP4 CHD7 ARAP1 WDTC1 SPDL1 FLII PADI6 ATAD5 SKA2 PTTG1 INF2 SBNO2 PRPF40A TET1 CCNB2 PTPA CSTF1 BTF3L4 CAPZB CENPE DBF4 GINS2 CSNK1G2 SBNO1
SOX11 PRKCSH PLXNB2 VRK1 QSER1 BARD1 ADD1 TOPAZ1 EML3 TUBB8 CHPF2 HMGB3 SZRD1 PAICS BMP15 SNRNP70 GNB1 NLRP11 CENPK CORO1B TUBBP5 BUB1 FNBP1L CCNJ PBXIP1
TAOK2 CTDSP1 CENPU PFKL MAPK1IP1L TRIM77BP ARHGDIA GRK2 NAA15 STIL CCNB3 ZNF93 CLCN7 ASPM LMF2 TFE3 RAN WBP2 ARID2 BOD1 CLTB ELOVL6 PGAP6 HMGB1 FDFT1
RER1 CCDC150 KPNA2 TMSB15B PKN1 KIF18A RPS6KA4 FAM220A EFHD2 ZYX FBXW5 DPP7 RANBP17 FURIN TDRD1 THOC2 SBF1 KIF1C ZNF675 DPPA5 SLC38A10 AFG2A TNFRSF1A CD81 KLF13
ECT2 RAB35 TUBB8P9 ITPK1 PAIP1 RHOC GPBP1 UBE2V2 DTL NUP155 PABPC1P13 OR8G5 DDX10 SCML2 GINS1 KIF15 SGO1 DPPA3 SKIDA1 RAPGEF1 ACVR2B PARPBP CYBA TBC1D9B DVL1
SH3GLB2 IZUMO1R AKT1 ZP4 MAP2K2 SEC61A1 HLA-A ARPC1B MBIP TSPAN6 DBNL GJC1 MSH2 CSK PPIL4 RRP15 SIRPA H2AZ1 HLTF ZBTB4 PITPNM1 PACSIN2 FBRS RCN2 ZNF195

Transcription factor: ZNF280C (zinc finger protein 280C)
